A1BG (Homo sapiens): relations recorded in curated interaction databases

A1BG interacts with ABCC6 (BioGRID) [PMID 21988832]; ACE2 (BIND) [PMID 15791205]; ADAM10 (BIND) [PMID 15280379]; ADAM17 (BIND) [PMID 15280379]; ADAM9 (BIND) [PMID 15280379]; AGO1 (BIND) [PMID 15152257]; ANXA7 (IntAct/BioGRID) [PMID 21900206]; CDKN1A (IntAct/BioGRID) [PMID 21900206]; CRISP3 (BioGRID/HPRD) [PMID 15461460]; CRK (BIND) [PMID 12384576]; CSE1L (BIND) [PMID 16141075]; CUL4B (BIND) [PMID 16141075]; DDX3X (BIND) [PMID 16141075]; DEAF1 (BIND) [PMID 15161925]; E2F1 (BIND) [PMID 8246996]; E2F2 (BIND) [PMID 8246996]; E2F3 (BIND) [PMID 8246996]; EIF3E (BIND) [PMID 16141075]; ELAVL1 (BIND) [PMID 10964780]; FDXR (IntAct/BioGRID) [PMID 28514442, 33961781]; FOXO1 (BioGRID) [PMID 36964488]; GABRA2 (BIND) [PMID 16141075]; GDPD1 (IntAct/BioGRID) [PMID 26186194, 28514442, 33961781]; GLIPR1 (BioGRID) [PMID 23333597]; GRB7 (IntAct/BioGRID) [PMID 21900206].
A1BG interacts with HNF4A (BIND) [PMID 14988562]; HNRNPC (BIND) [PMID 10964780]; HSP90AA1 (BioGRID) [PMID 31273033]; HUWE1 (BIND) [PMID 16141075]; IQGAP1 (BIND) [PMID 16141075]; KCMF1 (IntAct/BioGRID) [PMID 28514442, 33961781]; KLK10 (BioGRID) [PMID 33961781]; KPNB1 (BIND) [PMID 16141075]; LIG3 (BIND) [PMID 15260972]; MAPT (IntAct) [PMID 35063084]; MATN2 (BioGRID) [PMID 33961781]; MTX1 (BioGRID) [PMID 34037656]; MYD88 (BIND) [PMID 10383454]; NEIL1 (BIND) [PMID 15260972]; NTHL1 (BIND) [PMID 15260972]; ONECUT1 (BIND) [PMID 14988562]; PFN2 (BIND) [PMID 12677009]; PHF11 (BioGRID) [PMID 33961781]; PIAS1 (BIND) [PMID 15133049]; PNKP (BIND) [PMID 15260972]; POLB (BIND) [PMID 15260972]; PPP2R1A (BIND) [PMID 16141075]; PRDX4 (BioGRID) [PMID 21988832]; PSMD11 (BIND) [PMID 16141075]; PSME4 (IntAct/BioGRID) [PMID 28514442, 33961781].
A1BG interacts with RAD51 (BIND) [PMID 15123651]; RHBDD1 (BioGRID) [PMID 33961781]; RNF123 (IntAct/BioGRID) [PMID 28514442, 33961781]; SAMM50 (BioGRID) [PMID 34037656]; SETD7 (BioGRID) [PMID 21988832]; SHMT2 (BioGRID) [PMID 22658674]; SMN1 (IntAct/BioGRID) [PMID 21900206]; SMN2 (IntAct/BioGRID) [PMID 21900206]; SNCA (IntAct/BioGRID) [PMID 21900206]; SOX2 (BioGRID) [PMID 34732716]; SPAG9 (BIND) [PMID 16141075]; SSB (BIND) [PMID 12584332]; TK1 (IntAct/BioGRID) [PMID 21900206]; TNPO1 (BIND) [PMID 16141075]; TRAF6 (BIND) [PMID 10383454]; UBAC1 (IntAct/BioGRID) [PMID 28514442, 33961781]; UBE2U (BioGRID) [PMID 33961781]; UBR4 (IntAct/BioGRID) [PMID 28514442, 33961781]; UBXN1 (IntAct/BioGRID) [PMID 28514442]; WDR62 (IntAct/BioGRID) [PMID 28514442, 33961781]; ZBTB40 (IntAct/BioGRID) [PMID 28514442, 33961781].